# RNA polymerase binding

Organism: Sus scrofa
Source: Gene Ontology annotations
Aspect: molecular function
Evidence codes: IBA biological aspect of ancestor; IEA electronic annotation

Binding to an RNA polymerase molecule or complex.

Genes annotated directly (2):
- TCERG1 (transcription elongation regulator 1): enables, IEA; IBA
- TCERG1L (transcription elongation regulator 1 like): enables, IEA; IBA

Genes annotated directly: enables, IEA (14):
- BIN1 (bridging integrator 1)
- CCNT1 (cyclin T1)
- GSG1 (germ cell associated 1)
- STOM (stomatin)
- YTHDC2 (YTH N6-methyladenosine RNA binding protein C2)
- RRN3 (RRN3 homolog, RNA polymerase I transcription factor)
- PABPN1 (poly(A) binding protein nuclear 1)
- TAF10 (TATA-box binding protein associated factor 10)
- NEDD4 (NEDD4 E3 ubiquitin protein ligase)
- PKN2 (protein kinase N2)
- BRCA1 (BRCA1 DNA repair associated)
- PPIB (peptidylprolyl isomerase B)
- DHX9 (DExH-box helicase 9)
- CCNT2 (cyclin T2)

Further genes annotated to more specific terms (46):
AHR BRD4 CCAR2 CDC73 CTDP1 CTR9 EDF1 ELOF1 ERBB2 ERCC1 ERCC4 ESR1 FBL FOXF2 GPN1 GTF2A1 GTF2B GTF2E2 GTF2F1 LEO1 LOC102165761 NOP58 PAF1 PCF11 PCIF1
POLR2M RECQL5 RPAP2 RPRD1A RPRD1B RPRD2 RTF1 RTRAF SCAF1 SCAF4 SCAF8 SMYD2 SMYD3 SUPT4H1 TAF7 URI1 UVSSA WAC WDR43 ZNF326 ZNHIT6

Identifier: GO:0070063
Parent terms: is a enzyme binding
Child terms with annotated genes: RNA polymerase core enzyme binding (47)
